Compound: hydroquinine
Species: Homo sapiens
Database: Probes & Drugs

Targets (7):
- ADRA2A (adrenoceptor alpha 2A): biochemical pActivity 5.44
- CHRM2 (cholinergic receptor muscarinic 2): biochemical pActivity 4.63
- CYP2D6 (cytochrome P450 family 2 subfamily D member 6 (gene/pseudogene)): biochemical pActivity 5.4
- KCNH2 (potassium voltage-gated channel subfamily H member 2): biochemical pActivity 5.0
- OPRM1 (opioid receptor mu 1): biochemical pActivity 5.09
- SLC6A3 (solute carrier family 6 member 3): biochemical pActivity 4.54
- SLC6A4 (solute carrier family 6 member 4): biochemical pActivity 5.4
